Set: EIF2AK2 human kinase ARCHS4 coexpression
Species: Homo sapiens
Database: Enrichr library ARCHS4 Kinases Coexp
Set type: genes whose expression correlates most with the named gene across public RNA-seq samples
Resource: http://amp.pharm.mssm.edu/archs4

Genes (299):
ACAP2, ACTR2, ADAM10, ADAR, AFF1, AGO2, AHCTF1, AHNAK, AKAP13, ALPK1, ANAPC1, ANKHD1, ANKRD33B, AP000769.1, APOBEC3A, APOL6, ARAP2, ARHGEF12, ASH1L, ASXL2, ATP11B, ATXN7, B4GALNT2, BATF2, BAZ1A,
BIRC6, BLOC1S6, BLTP1, BMAL2, BRIP1, BTAF1, CCDC125, CCDC14, CD274, CD46, CD80, CDC27, CDK12, CFLAR, CHD8, CLTC, CMPK2, CMTR1, CNOT1, CPSF2, CREBRF, CRYBG1, CXCL10, CXCL11, CYB5R4,
DDX17, DDX3X, DDX6, DDX60, DDX60L, DHX58, DICER1, DIP2B, DMXL1, DNAJC10, DNAJC13, DOCK5, DOCK8, DTX3L, EFR3A, ELK4, ELL2P1, EPSTI1, ERBIN, ETV7, FAM111B, FAM241A, FAS, FNBP1, FRK,
GBP1, GBP2, GBP4, GBP5, GNA13, GOLGA5P1, GOLGB1, HAPSTR1, HEATR1, HELB, HELZ, HELZ2, HERC5, HERC6, HIVEP1, HLA-DQA1, HUWE1, IBTK, ICE1, IFI16, IFI35, IFI44, IFI44L, IFI6, IFIH1,
IFIT1, IFIT2, IFIT3, IFIT5, IFNAR1, IKZF2, IQGAP1, IRF2, IRF7, IRF9, ISG15, ITPR2, ITSN2, JAK2, JMJD1C, KDM2A, KIAA0040, KMT2C, KMT2D, KRT39, KTN1, KYNU, LAMP3, LAP3, LARP4B,
LNPEP, LPGAT1, LPP, LRBA, LRCH1, LRRK2, LY6E, LY75, LYN, LYST, MACF1, MAML2, MAP3K2, MBNL1, MCL1, MCMBP, MCTP2, MED13, MED13L, MGA, MKI67, MOB1A, MORC4, MTDH, MX1,
MX2, MXD1, MYCBP2, N4BP1, N4BP2L2, NBN, NCOA2, NFAT5, NFKB1, NIBAN1, NIPBL, NOTCH2, NOTCH2NLA, NR2C2, NR3C1, NSD1, NUFIP2, OAS1, OAS2, OASL, OSGIN2, PARP10, PARP12, PARP14, PARP4,
PARP9, PATL1, PCNX1, PDS5A, PHC3, PHF3, PI4K2B, PICALM, PKN2, PLSCR1, PML, PPM1A, PPP1R15B, PRKDC, PRR14L, PSMC1P7, PSME4, PTBP3, PUS7L, RANBP2, RBM12B, RESF1, REV3L, RICTOR, RIF1,
RIGI, RLIM, RNF169, RNF19A, RNF213, RP11-255H23.5, RP11-723O4.3, RPAP2, RSAD2, RUNX1, SAMD9, SAMD9L, SCAF11, SETX, SFT2D2, SHFL, SHOC1, SIPA1L1, SLFN5, SLK, SMARCA2, SMCHD1, SMG1, SMG1P1, SOCS6,
SOD2, SP1, SP100, SP110, SP140, SP3, SPG11, SPOPL, SPTLC2, STAT1, STAT2, STK4, STRN, SZT2, TACC1, TAOK1, TAP1, TAP2, TASOR, TASOR2, TCF20, TDRD7, TLK2, TLR1, TLR7,
TMEM123, TMOD3, TNFSF10, TNKS2, TNPO1, TPR, TRAF1, TRANK1, TRIM14, TRIM22, TRIM25, TRIM38, TRIM56, TRIP12, TRPM7, TRRAP, UBR4, UBR5, UGGT1, UHMK1, USP15, USP18, USP24, USP32, USP34,
UTRN, VCPIP1, VPS13A, VPS13B, VPS13C, VPS13D, WASHC4, WDFY3, WIPF1, WNK1, XAF1, XPO1, XRN1, ZBED6, ZBTB37, ZBTB38, ZCCHC2, ZDHHC20, ZDHHC4P1, ZFP91, ZFYVE26, ZNF217, ZNF318, ZNFX1
